Organism: Mus musculus
Source: miEAA, miRWalk Organs mature

microRNAs (1):
mmu-miR-21a-5p

microRNA set: Prostate
